# von Economo neuron(VEN), Brain

Organism: Homo sapiens
Source: CellMarker 2.0
Tissue: Brain
Condition: normal

Marker genes (5):
- ADRA1A (adrenoceptor alpha 1A): experiment (PMID 32127543)
- BMP3 (bone morphogenetic protein 3): experiment (PMID 32127543)
- GABRQ (gamma-aminobutyric acid type A receptor subunit theta): experiment (PMID 32127543)
- ITGA4 (integrin subunit alpha 4): experiment (PMID 32127543)
- POU3F1 (POU class 3 homeobox 1): experiment (PMID 32127543)

Papers: Transcriptomic evidence that von Economo neurons are regionally specialized extratelencephalic-projecting excitatory neurons. Nature communications 2020 (PMID 32127543)
